Organism: Homo sapiens
Source: DisGeNET, all sources
Class: Disease or Syndrome

Score 0.3 or more (17):
CHD2 ATN1 KCNC1 NEU1 SERPINI1 PRNP TSC1 EPM2A GOSR2 CERS1 AFG3L2 SACS CLN6 PRDM8 TBC1D24 LMNB2 NHLRC1

Disease: May-White Syndrome
UMLS: C0751782
